Organism: Homo sapiens
Source: Harmonizome dataset HMDB Metabolites of Enzymes
Set type: metabolite
Association: protein-metabolite associations by manual literature curation
Measurement: association by literature curation

Genes (34):
MOGAT2, P4HB, CETP, PNLIPRP2, CPT2, MGLL, APOA4, PNLIP, LPL, LIPC, MOGAT1, MOGAT3, LIPA, DGAT2, LIPE, CPT1A, SLC27A1, APOA5, CPT1B, CES1, DGAT1, LIPF, PNPLA3, PLB1, LIPG,
APOC3, MTTP, CEL, APOA1, CD36, APOE, PNLIPRP1, PNPLA4, APOB

Gene list: TG(24:0/20:3n6/20:4(5Z,8Z,11Z,14Z))
Link: http://www.hmdb.ca/metabolites/HMDB47450
